Organism: Homo sapiens
Source: PTMsigDB
Category: kinase substrate sites from in vitro kinase-to-phosphosite screens

Substrates and sites (148):
- ACACA (acetyl-CoA carboxylase alpha): S1762
- ACLY (ATP citrate lyase): S656
- AHNAK (AHNAK nucleoprotein): S1068
- AKAP9 (A-kinase anchoring protein 9): S1654
- ALDOC (aldolase, fructose-bisphosphate C): S45
- AMPD2 (adenosine monophosphate deaminase 2): S87
- ANKRD17 (ankyrin repeat domain 17): S1206
- ANXA4 (annexin A4): S125
- APC (APC regulator of Wnt signaling pathway): S1760
- ARFGAP3 (ARF GTPase activating protein 3): S323
- ARFIP2 (ARF interacting protein 2): S222
- ARHGAP21 (Rho GTPase activating protein 21): S476
- ARHGEF1 (Rho guanine nucleotide exchange factor 1): S646
- ARHGEF10 (Rho guanine nucleotide exchange factor 10): S1169
- C2CD5 (C2 calcium dependent domain containing 5): S864
- CAPN1 (calpain 1): S474
- CAST (calpastatin): S449
- CDC42EP1 (CDC42 effector protein 1): S343
- CDC42EP4 (CDC42 effector protein 4): S239
- CEP170 (centrosomal protein 170): S928; S881
- CHERP (calcium homeostasis endoplasmic reticulum protein): S705; S904
- CHORDC1 (cysteine and histidine rich domain containing 1): S200
- CNOT12 (CCR4-NOT transcription complex subunit 12): S1158
- CNOT2 (CCR4-NOT transcription complex subunit 2): S242
- COA6 (cytochrome c oxidase assembly factor 6): S39
- CTNNA1 (catenin alpha 1): S655
- CTTN (cortactin): S322
- DDX10 (DEAD-box helicase 10): S539
- DDX17 (DEAD-box helicase 17): S597
- DDX3X (DEAD-box helicase 3 X-linked): S83
- DFFA (DNA fragmentation factor subunit alpha): S28
- DIDO1 (death inducer-obliterator 1): S1456
- DIP2B (DIP2 acetate--CoA ligase B (putative)): S203
- DLGAP4 (DLG associated protein 4): S434
- DYNC1H1 (dynein cytoplasmic 1 heavy chain 1): S2384
- EIF3H (eukaryotic translation initiation factor 3 subunit H): S290
- EIF5B (eukaryotic translation initiation factor 5B): S183; S107
- EIF6 (eukaryotic translation initiation factor 6): S6
- EPRS1 (glutamyl-prolyl-tRNA synthetase 1): S330
- FASN (fatty acid synthase): S1997
- FKBP15 (FKBP prolyl isomerase family member 15): S1152
- FLNA (filamin A): S2144
- FNBP1 (formin binding protein 1): S431
- GANAB (glucosidase II alpha subunit): S916
- GFPT1 (glutamine--fructose-6-phosphate transaminase 1): S243
- GLCCI1 (glucocorticoid induced 1): S223
- GLRX3 (glutaredoxin 3): S117; S120
- GPS1 (G protein pathway suppressor 1): S470
- H2BC21 (H2B clustered histone 21): S37
- HDGF (heparin binding growth factor): S83
- HNRNPK (heterogeneous nuclear ribonucleoprotein K): S393
- HNRNPL (heterogeneous nuclear ribonucleoprotein L): S544
- HSF2 (heat shock transcription factor 2): S384
- HSP90AB1 (heat shock protein 90 alpha family class B member 1): S615; S452
- HSPA9 (heat shock protein family A (Hsp70) member 9): S148
- HUWE1 (HECT, UBA and WWE domain containing E3 ubiquitin protein ligase 1): S1368
- IFRD1 (interferon related developmental regulator 1): S14
- INPPL1 (inositol polyphosphate phosphatase like 1): S1176
- IRF2BP2 (interferon regulatory factor 2 binding protein 2): S455; S457
- IRF2BPL (interferon regulatory factor 2 binding protein like): S657
- IRS2 (insulin receptor substrate 2): S1174
- JPT1 (Jupiter microtubule associated homolog 1): S42
- KHSRP (KH-type splicing regulatory protein): S193
- KLC1 (kinesin light chain 1): S445
- KLC2 (kinesin light chain 2): S351
- KRT18 (keratin 18): S18; S305
- LASP1 (LIM and SH3 protein 1): S61
- LIMCH1 (LIM and calponin homology domains 1): S31
- LNPEP (leucyl and cystinyl aminopeptidase): S32
- MACF1 (microtubule actin crosslinking factor 1): S5883; S2362
- MAP3K20 (mitogen-activated protein kinase kinase kinase 20): S567
- MARK3 (microtubule affinity regulating kinase 3): S42
- MASTL (microtubule associated serine/threonine kinase like): S552
- MCM2 (minichromosome maintenance complex component 2): S229
- MCM5 (minichromosome maintenance complex component 5): S605
- MCM6 (minichromosome maintenance complex component 6): S271
- MCMBP (minichromosome maintenance complex binding protein): S193
- METTL13 (methyltransferase 13, eEF1A N-terminus and K55): S181
- MGRN1 (mahogunin ring finger 1): S493
- MKI67 (marker of proliferation Ki-67): S648
- MTHFD1 (methylenetetrahydrofolate dehydrogenase, cyclohydrolase and formyltetrahydrofolate synthetase 1): S490
- NCK1 (NCK adaptor protein 1): S85
- NDRG1 (N-myc downstream regulated 1): S249
- NDRG3 (NDRG family member 3): S246
- NEK9 (NIMA related kinase 9): S332
- NKRF (NFKB repressing factor): S618
- NMD3 (NMD3 ribosome export adaptor): S462
- NME1 (NME/NM23 nucleoside diphosphate kinase 1): S120
- NSF (N-ethylmaleimide sensitive factor, vesicle fusing ATPase): S207
- NSFL1C (NSFL1 cofactor): S176
- OTULIN (OTU deubiquitinase with linear linkage specificity): S76
- PARD3 (par-3 family cell polarity regulator): S962
- PCNT (pericentrin): S1696
- PDCD5 (programmed cell death 5): S42
- PIK3C2B (phosphatidylinositol-4-phosphate 3-kinase catalytic subunit type 2 beta): S225
- PLCG1 (phospholipase C gamma 1): S1233
- PLEC (plectin): S4249
- PLEKHA5 (pleckstrin homology domain containing A5): S302
- POLR2M (RNA polymerase II subunit M): S179
- PPFIBP1 (PPFIB scaffold protein 1): S641
- PPIA (peptidylprolyl isomerase A): S51
- PPP1R12A (protein phosphatase 1 regulatory subunit 12A): S936
- PRKACB (protein kinase cAMP-activated catalytic subunit beta): S369
- PRKAR2A (protein kinase cAMP-dependent type II regulatory subunit alpha): S58
- PSMD4 (proteasome 26S subunit ubiquitin receptor, non-ATPase 4): S358
- Q16637-4: S31
- RAB3GAP1 (RAB3 GTPase activating protein catalytic subunit 1): S676; S340
- RANBP2 (RAN binding protein 2): S781
- RANBP3 (RAN binding protein 3): S58
- RMI1 (RecQ mediated genome instability 1): S456
- RPAP3 (RNA polymerase II associated protein 3): S480
- RPL13 (ribosomal protein L13): S109
- RPL5 (ribosomal protein L5): S230
- RPL8 (ribosomal protein L8): S14
- RPS2 (ribosomal protein S2): S190
- RPS4X (ribosomal protein S4 X-linked): S204
- RPS8 (ribosomal protein S8): S159
- RREB1 (ras responsive element binding protein 1): S1167
- RTN4 (reticulon 4): S181
- SEC22B (SEC22 homolog B, vesicle trafficking protein): S137
- SEPHS1 (selenophosphate synthetase 1): S6
- SLK (STE20 like kinase): S340
- SND1 (staphylococcal nuclease and tudor domain containing 1): S150
- SPEN (spen family transcriptional repressor): S1268
- SQSTM1 (sequestosome 1): S28
- SRRM2 (serine/arginine repetitive matrix 2): S2115; S854; S1101
- SRSF10 (serine and arginine rich splicing factor 10): S133
- SRSF3 (serine and arginine rich splicing factor 3): S5
- SRSF6 (serine and arginine rich splicing factor 6): S297
- STAT1 (signal transducer and activator of transcription 1): S2
- STMN1 (stathmin 1): S16
- TBC1D4 (TBC1 domain family member 4): S485
- TBXA2R (thromboxane A2 receptor): S331
- TMX1 (thioredoxin related transmembrane protein 1): S270
- TNS1 (tensin 1): S621
- TOPBP1 (DNA topoisomerase II binding protein 1): S998
- UBXN7 (UBX domain protein 7): S280
- USP8 (ubiquitin specific peptidase 8): S719
- VGLL4 (vestigial like family member 4): S28
- WARS1 (tryptophanyl-tRNA synthetase 1): S351
- WDHD1 (WD repeat and HMG-box DNA binding protein 1): S251
- XRCC6 (X-ray repair cross complementing 6): S477
- XRN2 (5'-3' exoribonuclease 2): S602
- YAP1 (Yes1 associated transcriptional regulator): S109
- ZC3H18 (zinc finger CCCH-type containing 18): S613
- ZC3HC1 (zinc finger C3HC-type containing 1): S354
- ZFC3H1 (zinc finger C3H1-type containing): S42
- ZYX (zyxin): S348

Kinase: PRKCB (protein kinase C beta)
